Pathway: chondroitin sulfate biosynthetic pathway
Species: Rattus norvegicus
Database: Rat Genome Database Pathway Ontology annotations
Description: Those metabolic reactions involved in the biosynthesis of chondroitin sulfate. Chondroitin is a mucopolysaccharide occurring in sulfated form in various animal tissues (such as cartilage).
Identifier: PW:0000195
Parent terms: is a glycosaminoglycan biosynthetic pathway; is a chondroitin sulfate metabolic pathway
Evidence codes: IEA electronic annotation

Genes annotated directly: IEA from KEGG (21):
- Chst14 (carbohydrate sulfotransferase 14)
- B3gat2 (beta-1,3-glucuronyltransferase 2)
- B3gat1 (beta-1,3-glucuronyltransferase 1)
- B3galt6 (Beta-1,3-galactosyltransferase 6)
- Chst13 (carbohydrate sulfotransferase 13)
- Chst11 (carbohydrate sulfotransferase 11)
- Csgalnact1 (chondroitin sulfate N-acetylgalactosaminyltransferase 1)
- Xylt2 (xylosyltransferase 2)
- Chsy3 (chondroitin sulfate synthase 3)
- Dse (dermatan sulfate epimerase)
- Xylt1 (xylosyltransferase 1)
- Csgalnact2 (chondroitin sulfate N-acetylgalactosaminyltransferase 2)
- Chpf (chondroitin polymerizing factor)
- Chst3 (carbohydrate sulfotransferase 3)
- B4galt7 (beta-1,4-galactosyltransferase 7)
- Ust (uronyl-2-sulfotransferase)
- Chsy1 (chondroitin sulfate synthase 1)
- Chst12 (carbohydrate sulfotransferase 12)
- Chst15 (carbohydrate sulfotransferase 15)
- Chst7 (carbohydrate sulfotransferase 7)
- B3gat3 (beta-1,3-glucuronyltransferase 3)
